Curated Gene Ontology annotations of one organism
Evidence codes: IDA direct assay; IMP mutant phenotype; IPI physical interaction; ISS sequence or structural similarity

acetaldehyde catabolic process (biological process, GO:0046187)
- aad (Aldehyde-alcohol dehydrogenase): involved in, IDA PMID:20507888

adhesion of symbiont to host cell (biological process, GO:0044650)
- ispC (GW domain-containing protein): involved in, IMP PMID:18599819

adhesion of symbiont to host epithelial cell (biological process, GO:0044651)
- aad: involved in, IMP (has input UniProtKB:P10809) in interaction with taxon 9606 PMID:20507888

alcohol catabolic process (biological process, GO:0046164)
- aad: involved in, IDA PMID:20507888

glycine betaine transport (biological process, GO:0031460)
- betL (Glycine betaine transporter BetL): involved in, IMP PMID:10224004

positive regulation of single-species biofilm formation on inanimate substrate (biological process, GO:1900233)
- prfA (HTH crp-type domain-containing protein): involved in, IMP PMID:20511507

response to cold (biological process, GO:0009409)
- betL: involved in, IDA PMID:15128551

response to osmotic stress (biological process, GO:0006970)
- betL: involved in, IDA PMID:14645273

P-type cadmium transporter activity (molecular function, GO:0008551)
- cadA (Probable cadmium-transporting ATPase): enables, ISS

acetaldehyde dehydrogenase (acetylating, NAD+) activity (molecular function, GO:0008774)
- aad: enables, IDA PMID:20507888

alcohol dehydrogenase (NAD+) activity (molecular function, GO:0004022)
- aad: enables, IDA PMID:20507888

amino-acid betaine transmembrane transporter activity (molecular function, GO:0015199)
- betL: enables, IMP PMID:10224004

heat shock protein binding (molecular function, GO:0031072)
- aad: enables, IPI with UniProtKB:P10809 PMID:20507888

protein binding (molecular function, GO:0005515)
- clpP (ATP-dependent Clp protease proteolytic subunit): enables, IPI with UniProtKB:Q9RQI6 PMID:31582852

cell surface (cellular component, GO:0009986)
- aad: located in, IDA PMID:20507888

extracellular region (cellular component, GO:0005576)
- aad: located in, IDA PMID:20507888

peptidoglycan-based cell wall (cellular component, GO:0009274)
- aad: located in, IDA PMID:20507888

plasma membrane (cellular component, GO:0005886)
- cadA: located in, ISS

Organism: Listeria monocytogenes
